Organism: Homo sapiens
Source: Enrichr library Rummagene signatures
Set type: gene sets mined from supplementary tables of open-access papers
Resource: https://rummagene.com/

Labelled up (10):
FAM234A FBXO31 MMP16 PIP4K2B PLA2G1B PNN POLR3E RS1 TGM1 ZMAT5

Gene list: PMC5354678-oncotarget-08-10531-s007.xlsx-Chea Up PIK3Ca Altered T Test s-Unnamed 15
Study: PMC5354678
